Set: IL17 Signaling in Psoriasis
Species: Homo sapiens
Database: Enrichr library Elsevier Pathway Collection
Set type: genes taking part in a curated pathway
Resource: http://www.transgene.ru/disease-pathways/

Genes (41):
NFKBIA, JUN, DEFB4A, MAP2K6, MMP1, S100A7, MAPK14, MAP3K7, MMP9, MAP2K2, CXCL2, MAPK8, HBEGF, CCL7, IL17F, MAPK1, TRAF6, MAPK9, CSF3, MMP3, CXCL1, CXCL8, IL17RA, IL17A, CXCL5,
SPI1, CCL2, MAP2K7, CCL20, MAP2K3, MAPK10, CSF2, TRAF3IP2, MAP2K4, FOS, IL17RC, VEGFA, MAP3K5, MAPK3, MAP3K1, MAP2K1
